Disease: X-linked adrenal hypoplasia congenita
Species: Homo sapiens
Database: Alliance of Genome Resources disease annotations
Description: An adrenal cortical hypofunction that is characterized by a reduction in adrenal gland function resulting from incomplete development of the adrenal cortex and has material basis in the nuclear receptor NR0B1 (DAX1) gene.
Identifier: DOID:0080156
Synonyms: adrenal hypoplasia congenita; AHC; AHCH; AHC WITH HHG; AHC with isolated gonadotropin deficiency; AHX
Parent terms: is a X-linked recessive disease; is a adrenal cortical hypofunction; is a Adrenal Insufficiency
Evidence codes: IAGP association of genotype and phenotype; IEA electronic annotation

Associated genes (1):
- NR0B1 (nuclear receptor subfamily 0 group B member 1): implicated, IAGP | implicated via orthology, IEA based on Nr0b1 (Mmu)
